Organism: Homo sapiens
Source: Enrichr library DisGeNET
Set type: genes associated with a disease
Resource: https://www.disgenet.org

Genes (39):
BRCA1, HPR, MUC16, ZIC4, MKI67, CXCL8, BRCA2, TP53, PLB1, MPO, SHH, S100A7, YWHAZ, SMARCE1, ESRRA, PIK3CA, MIB1, AMH, NBR1, TIMP2, S100A6, MIR20A, IL6, ABCG2, GSTM1,
TMPRSS3, VEGFA, MDM2, PLA2G1B, ABCC2, HIC1, ETS1, ERCC4, ZIC1, S100A4, SP1, MIRLET7I, SP3, ABCB1

Gene set: stage, ovarian epithelial cancer
